# mmu-miR-7093-5p

Organism: Mus musculus
Source: DIANA-TarBase v9

Targets supported by HITS-CLIP (16):
Atxn2l, Cdk7, Cited2, Copg2, Ddx5, Galr3, Gcat, Myb, Ncoa2, Nup210, Plagl2, Rragc, St7, Tax1bp1, Uhrf1, Ulbp1
